# GOBP_SERTOLI_CELL_DEVELOPMENT

Organism: Mus musculus
Source: MSigDB 2026.2.Mm, GO biological process

Sertoli cell development

Members (28):
Il1a, Sox3, Gata1, Wt1, Cftr, Rab13, Arid4b, Ntrk1, Arid4a, Sox9, Nup210l, Atrx, Dmrt1, Axdnd1, Cst3, Gja1, Flna, Fer, Nr5a2, Akap9, Adrm1, Map7, Sgms1, Fshr, Sox8,
Hsd17b4, Icam1, Fndc3a

Exact source: GO:0060009
